PD231135
Homo sapiens, Probes & Drugs

Targets (4):
- ALDH1A1 (aldehyde dehydrogenase 1 family member A1): biochemical pActivity 4.55
- RORC (RAR related orphan receptor C): biochemical pActivity 4.45
- CYP3A4 (cytochrome P450 family 3 subfamily A member 4): biochemical pActivity 4.9
- TSHR (thyroid stimulating hormone receptor): biochemical pActivity 6.0
